viremia
Homo sapiens, Harmonizome dataset GeneRIF Biological Term Annotations

An infection that has as part virus particles located in the blood. (Infectious Disease Ontology, IDO_0000505)

Set type: biological term
Association: gene-biological term associations from literature-supported statements describing functions of genes
Measurement: association by literature curation

Genes (26):
HLA-B VEGFA CD27 CCR5 TRIM5 MT1H CD209 MT1G FOXP3 SERPINA1 ENPP1 IL10 MT1X MT1E PDCD1 SIGLEC7 RB1 CD4 BACH2 IFNL3 APOBEC3G HLA-A CD38 CXCL10 HLA-C
TNFSF10
